Organism: Homo sapiens
Source: ChEA3 tissue library, heart
Content: genes co-expressed with the factor in samples of this tissue

Co-expressed genes (300):
RPL23AP53, RP11-1223D19.2, C3orf86P, RPS4XP16, MRPL35P3, RP11-611O2.3, RPSAP41, RP11-108M9.5, ZNF883, SRP54-AS1, KLRA1P, VPS11, MGAM2, SMURF2P1, SUGT1P1, ENO4, MEI4, YTHDF3, INHCAP, SYNJ2BP-COX16, ULK4P2, SCAMP1, C10orf143, UCHL3, REP15,
CALHM6, GS1-114I9.3, ZNF550, UBXN8, ZNF512, NR2E3, TMED6, KIZ, RP11-55J15.2, ZCCHC18, AC010547.9, PGBD4P3, MIPEPP3, PTCHD3P1, AGAP10P, RPL23AP1, RP11-343C2.9, RP11-27I1.4, RIOX1, AC016582.2, NPM1P23, RP11-50E11.2, FAM3D, RPL23AP87, CYP4F2,
GLUD1P2, MUC22, ACMSD, RP11-848P1.9, CCDC192, CD99P1, BMS1P3, RP11-104G3.2, RP11-353N4.5, H2BP1, NUPR2, HCG27, RP11-795F19.5, CATSPERZ, C20orf204, RP11-204M4.2, RP4-614O4.11, FAM86FP, GCSHP3, C4BPA, FTCDNL1, CBR3, DEFB109D, GOLGA8M, RP11-553K23.2,
PPP1R2, GS1-259H13.13, CTD-2547E10.6, AC007389.1, RP11-495P10.10, MUC5B, RP11-403I13.4, ACOT6, SMIM2, NOL12, RP11-453E17.3, TEX21P, ENDOU, STRIP1, HCG22, RP11-403P17.5, C1QTNF9B, RP3-461F17.3, HLA-J, GJA9, OR2A1, GRM5, ZBTB45P1, RP11-382B18.5, HNRNPCP2,
AC092835.2, FAM91A3P, DMBT1, MRPS31P4, PRSS21, FSIP1, OR8T1P, UGT1A6, DNAAF19, PFN1P6, ATE1OSP, KRT5, KRT13, TSTD3P, RP3-465N24.5, SERGEF, RP11-475I24.9, AP002884.2, XX-FW81066F1.2, RP11-213G2.1, PIGBOS1, BMS1P4, LRRC37A11P, F11, PPP1R42,
RPS21P4, PKD1L3, PLGLB2, CCDC196, KRTAP5-2, PFN1P3, BP-2171C21.2, ZNF705A, DPYS, KRT4, RP11-73B2.6, RP11-407P15.1, RP11-17M15.2, RPL23AP18, RP11-274B21.13, OR7E126P, RP5-937E21.8, FBXW10B, AC144568.4, BMS1P21, FAM25A, RAET1G, SEPTIN14P19, RP11-206L10.8, WEE2,
TMEM191A, CEP164P1, SPDYE18, ALDH3A1, RP11-262H14.11, CTD-2285G11.1, CTD-2666L21.1, SAA2-SAA4, LY6D, RP11-23J9.6, RP11-274B21.12, ULK4P3, MT1DP, AC090958.5, ZFP92, SNX18P26, PDE4DIPP4, TP53TG3D, RP11-96A1.4, ULK4P1, RP11-369J21.13, DEFB109B, HNRNPCP3, ALDH3B2, MANEAL,
OR5BK1P, RBBP4P2, PPP1R2P1, EEF1DP2, XXBAC-BPG181B23.6, SAA4, CH17-385C13.2, TEX12, RP11-84A14.6, AC018804.6, CH17-478G19.2, AC010642.2, BMS1P7, FAM238A, FAM187A, RP11-506K19.1, HSFY2, RNASE3, PPIEL, ERICH6, RP11-295P9.13, ADAM21, LRCOL1, POLDIP2, AC027682.1,
AGAP13P, SPTLC1P1, MRPL36, TMEM61, RP11-111F5.5, RP11-211N8.3, TP53TG3, AC009120.3, SIGLEC22P, ANKRD18DP, CCDC179, SRD5A2, AC010731.4, RP11-145E5.5, KRT6C, RP11-69H7.2, OR6U2P, RP3-511B24.5, CTC-295J13.3, LINC00674, ST3GAL1P1, RP11-343C2.7, RNF186, RAB44, TAT,
RP11-1221G12.2, RP11-885B4.2, BMS1P22, DFFBP1, KRT6A, ACSM4, PRSS51, CPO, RNASE2, ENPP7P4, AC000095.12, MISFA, SULT1A3, AC213203.1, ABHD16A, MKRN3, LRTM3, ATP13A5, ESRRAP2, CFAP47, CDIPTOSP, TRDC, RPL23AP2, DRC11L, ERLEC1P1,
AP005242.1, TPBGL, H3P4, TRIM26BP, RP11-1036E20.7, NT5C1B, HNRNPA1P7, IL36RN, RP11-697N18.3, TMEM238L, RASA4DP, AC004381.8, ZBTB32, HMGB1P35, NUP210P3, FAM187B2P, CTC-459F4.6, SFTA3, CTD-2313N18.7, RP11-6L6.2, RP11-392E22.5, PARP4P3, PFN1P4, ANTXRL, ACSM5P1,
UGT2B10, RP11-403I13.9, FAM25BP, RP11-346J10.2, PSCA, SCEL, C3orf85, LA16C-306E5.2, AC005779.2, DPPA2P4, RP11-131M6.1, RPL23AP34, RP4-803A2.2, AC018735.1, SLC25A24P1, BMS1P12, TPTE2P6, SCGB1A1, STPG4, RP11-15B24.3, KRT6B, CFAP99, RP13-33H18.1, GPR79P, RP11-690I21.3

Transcription factor: ZNF57 (zinc finger protein 57)
